Set: hsa-miR-3150b-5p
Species: Homo sapiens
Database: Harmonizome dataset TargetScan Predicted Conserved microRNA Targets
Link: http://www.targetscan.org/cgi-bin/targetscan/vert_70/targetscan.cgi?mirg=hsa-miR-3150b-5p
Set type: microRNA
Association: target gene-microRNA associations predicted using conserved miRNA seed sequences
Measurement: association by computational motif search

Genes (27):
BUB3 ERLEC1 NSG1 ZC3H12C GNA13 PRDM16 THRA AHDC1 HELZ KDM6B C15orf32 CCDC6 NOS1 CNTNAP2 NETO1 PSEN1 CRISPLD2 RPP30 SPATS2L SMG1 PPTC7 ZNF280B DCX TRABD2B KPNA4
RBM8A MTMR3
